GO term: regulation of translation at postsynapse
Species: Rattus norvegicus
Database: Gene Ontology annotations
Description: Any process that regulates translation occurring at the postsynapse.
Identifier: GO:0140245
Parent terms: is a regulation of translation at synapse
Child terms with annotated genes: regulation of translation at postsynapse, modulating synaptic transmission (4)
Aspect: biological process
Evidence codes: IBA biological aspect of ancestor; IDA direct assay; IEP expression pattern; IMP mutant phenotype

Genes annotated directly (4):
- Ngdn (neuroguidin): involved in, IDA (occurs in glutamatergic synapse; occurs in hippocampal formation) PMID:22727665; IEP (occurs in glutamatergic synapse; occurs in hippocampal formation) PMID:22727665; IMP (occurs in glutamatergic synapse; occurs in hippocampal formation) PMID:22727665
- Tent2 (terminal nucleotidyltransferase 2): involved in, IDA (occurs in glutamatergic synapse; occurs in hippocampal formation) PMID:22727665; IEP (occurs in glutamatergic synapse; occurs in hippocampal formation) PMID:22727665; IMP (occurs in glutamatergic synapse; occurs in hippocampal formation) PMID:22727665
- Eef2k (eukaryotic elongation factor-2 kinase): involved in, IDA (occurs in glutamatergic synapse; occurs in hippocampal formation) PMID:20427644; IEP (occurs in glutamatergic synapse; occurs in hippocampal formation) PMID:20427644; IMP (occurs in glutamatergic synapse; occurs in hippocampal formation) PMID:20427644; IBA
- Elavl4 (ELAV like RNA binding protein 4): involved in, IDA (occurs in glutamatergic synapse; occurs in hippocampal formation) PMID:25692578; IMP (occurs in glutamatergic synapse; occurs in hippocampal formation) PMID:25692578

Further genes annotated to more specific terms (4):
- Fmr1 (fragile X messenger ribonucleoprotein 1)
- Eif4a3 (eukaryotic translation initiation factor 4A3)
- Cyfip1 (cytoplasmic FMR1 interacting protein 1)
- Eif4e (eukaryotic translation initiation factor 4E)
